Plasma cell, Lung, Non-small cell lung cancer
Homo sapiens, CellMarker 2.0

Cell Ontology: CL:0000786
Papers: Infiltration of NK and plasma cells is associated with a distinct immune subset in non-small cell lung cancer. The Journal of pathology 2021 (PMID 34339045)
Tissue: Lung
Condition: Non-small cell lung cancer

Marker genes (1):
- SDC1 (syndecan 1): reported as CD138; experiment (PMID 34339045)
